Meckel syndrome 10
Xenopus tropicalis, Alliance of Genome Resources disease annotations

A Meckel syndrome that has material basis in homozygous or compound heterozygous mutation in the B9D2 gene on chromosome 19q13.

Identifier: DOID:0061295
Synonyms: Meckel syndrome, type 10; MKS10
Parent terms: is a autosomal recessive disease; is a Joubert syndrome; is a Meckel syndrome
Evidence codes: IEA electronic annotation

Associated genes (1):
- b9d2 (B9 protein domain containing 2): implicated via orthology, IEA based on B9D2 (Hsa)
